SMAD1 (SMAD family member 1)
Homo sapiens, ChEA3 tissue library, colon

Content: genes co-expressed with the factor in samples of this tissue

Co-expressed genes (300):
SPAAR, AKR1C7P, TRIL, CCM2L, AC093724.2, ACKR5, ACR, AC023908.1, AC092835.2, AC108938.5, RP11-111F5.5, SMIM26, RPL23AP53, AC027682.1, AC243587.1, HMGN2P5, PPP1R2, LINC03124, SPTLC1P1, LDB2, CCDC196, PDXDC2P, BMS1P12, ZNF512, RP11-17M15.2,
RAI2, CTTNBP2NL, ZBTB45P1, ULK4P2, RP11-322E11.6, GOLGA8M, LINC02881, RP11-343C2.9, ULK4P3, RP11-834C11.7, RP11-145E5.5, GABARAPL3, MISFA, ZNF718, ST3GAL1P1, SRP54-AS1, TRGV3, SNX18P26, CDYL2, BMS1P1, CR848007.2, HMGN2P15, CADM3, WASHC2FP, RP11-1223D19.1,
CD99P1, THTPA, PFN1P6, ARMH4, HCG22, UBE2Q2P16, RP11-73B2.6, NPM1P43, ATF7, BPHL, RNF126P1, RP11-440I14.4, AC016582.2, BP-2171C21.2, DASS-23B5.1, RP11-1221G12.2, RP11-586K12.13, ENPP7P2, RP11-262H14.11, HDX, SNCAIP, AC010642.2, PFN1P4, FAM25BP, NUP210P3,
OR52H2P, CLDN34, AC018804.6, FBXW8, KRTAP5-2, SLC12A5, HMGN2P47, CEP164P1, CTD-2207L17.1, RP11-84A14.6, MGAM2, RP11-23J9.7, TRGV1, HSFY2, RP11-885B4.2, RP11-382B18.5, ENPP7P3, DEFB131A, GLUD1P6, ATE1OSP, GIMD1, RP11-157L3.6, RP11-403I13.9, GPR79P, RP11-204M4.2,
CTC-295J13.3, DEFB109D, RP11-481L19.2, ENPP7P7, MOXD2P, RP11-403I13.4, ARHGEF15, RP13-210D15.4, RP1-172N19.1, RP11-481L19.3, DEFB109B, RP3-511B24.5, RP11-369J21.13, AC007228.8, AC114737.3, AC131097.4, PZP2P, SPINK7, PTP4A1P6, RP11-15B24.3, NBPF5P, TTC36, HMGN2P35, OR5BK1P, AC025263.3,
HMGN2P38, PGBD4P3, PFN1P10, PDZK1P1, FAM25G, PPP1R2P1, CCPG1, IFITM4P, RP11-303G3.6, AP005242.1, CTD-2313N18.7, RP11-12A20.11, PFN1P3, RP11-340E6.1, KHDRBS2, SPDYE18, RP11-266K4.1, RP11-690I21.3, PARP4P3, CTXN2, ZNF839P1, RP13-210D15.9, RP11-98L12.2, RP11-433C9.3, SERTM2,
AC090958.5, OR5AH1P, XX-FW81066F1.2, ALG1L2, RP11-141C7.5, RP11-475I24.9, FIGNL2, OR2A1, CEACAM20, DEFB109A, UOX, ERLEC1P1, ACYP2, RP11-404P21.9, MRPL35P3, KCNK4, BMS1P7, AC004381.8, AC130709.1, UBE2Q2P11, AC009120.3, AC144568.4, CYP4A26P, SMURF2P1, CCDC179,
HMGB1P35, RP11-353N4.5, RPSAP41, AC007283.4, SULT1A3, BP-2189O9.2, OR52V1P, RP11-50E11.2, GLUD1P2, RP3-465N24.5, ANKRD18CP, CSPG4P13, PRSS51, GRIFIN, RAB40AL, OR8T1P, ETDB, CTD-2285G11.1, SCAMP1, RFPL1, RBMY2EP, FADS2B, RP11-119D9.4, RP11-23J9.6, MED28P7,
ENPP7P1, RP11-241F15.7, CTC-250P20.2, RP11-74M13.5, RP11-402G3.5, NKX2-2, RP11-508N22.9, ZNF883, RP11-727A23.8, PFN1P8, RPL13P6, AC055876.1, XXBAC-BPG181B23.6, ST7, HMGN2P27, AC005779.2, NIPA2P1, ENPP7P4, RP4-614O4.11, MRPS6P2, ABCB1, ACOT6, RPS21P4, KRT89P, RP11-214K3.25,
OR7E13P, RP11-822E23.6, FAM25A, RP11-343C2.7, RP11-192I24.1, RP11-248C1.3, RP11-182J1.14, AC006116.20, RP11-553K23.2, NUS1P2, RP5-937E21.8, AP002884.2, PTCHD3P1, PPP1R2P2, STRIP1, ANTXRLP1, OR7E126P, GBGT1, ZNF705A, RP11-64D22.5, NBDY, SLC25A51, SLC6A21P, OR14A2, LGALS9DP,
BMS1P4, C5orf67, IGSF22, RP11-206L10.8, KIF28P, RP11-100G15.10, SMIM31, RP11-741G21.1, AC010547.9, BMS1P2, RP11-6B6.3, TRAJ53, RP11-474N8.9, MT1CP, GS1-124K5.8, TP53TG3D, TRIM26BP, AC213203.1, CALR4P, TDH, CCDC192, KIZ, AC007875.2, NUPR2, CLVS2,
CTD-2547E10.6, RP11-65B7.2, UBE2L2, ADAM20P1, KRT6C, DLGAP2, L3HYPDH, ZCCHC18, AC073135.8, CICP6, FAM174B, INHCAP, RP11-755J8.1, HMGB3P20, RP11-123K3.4, RBMY2TP, OR6E1P, PGA5, RP11-330M2.4, RP11-12A20.13, VPS11, TRGV5, CDC50CP, RP11-100G15.12, NPIPB1P
